GO term: Group II intron splicing
Species: Aspergillus nidulans FGSC A4
Database: Gene Ontology annotations
Description: The splicing of Group II introns. This occurs by a ribozymic mechanism where the intron sequence forms a distinct 3D structure, characteristic of Group II introns and containing splice site consensus sequences, that is involved in catalyzing the splicing reactions, though protein factors are also required in vivo. Splicing occurs by a series of two transesterification reactions (mechanistically similar to those for splicing of nuclear mRNAs) initiated by a bulged adenosine residue within the intron sequence as the initiating nucleophile. The intron is excised as a lariat.
Identifier: GO:0000373
Parent terms: is a RNA splicing, via transesterification reactions with bulged adenosine as nucleophile
Aspect: biological process
Evidence codes: IBA biological aspect of ancestor

Genes annotated directly (2):
- ANIA_00894 (ATP-dependent RNA helicase helA): involved in, IBA
- ANIA_05623 (DEAD/DEAH box helicase): involved in, IBA
